ZNF114 (Homo sapiens): relations recorded in curated interaction databases

ZNF114 interacts with CBX5 (BioGRID) [PMID 26186194]; CENATAC (IntAct/BioGRID) [PMID 32296183]; CLIP4 (IntAct/BioGRID) [PMID 25416956, 31515488, 32296183]; CUEDC1 (IntAct/BioGRID) [PMID 26186194, 28514442, 33961781]; EGFR (BioGRID) [PMID 28065597]; KIAA0753 (IntAct/BioGRID) [PMID 25416956]; KLHL2 (IntAct/BioGRID) [PMID 25416956, 31515488, 32296183]; KRTAP10-6 (IntAct/BioGRID) [PMID 32296183]; MAP7 (IntAct/BioGRID) [PMID 32296183]; MYO15B (BioGRID) [PMID 32296183]; PPP2CA (IntAct/BioGRID) [PMID 26186194, 28514442, 33961781]; PPP2R1A (IntAct/BioGRID) [PMID 26186194, 28514442]; PPP2R1B (IntAct/BioGRID) [PMID 26186194, 28514442, 33961781]; PPP2R2C (IntAct/BioGRID) [PMID 26186194, 28514442, 33961781]; SUFU (IntAct/BioGRID) [PMID 32296183]; TPPP (IntAct/BioGRID) [PMID 32296183]; TRIM28 (IntAct/BioGRID) [PMID 26186194, 28514442, 33961781]; ZNF8 (IntAct/BioGRID) [PMID 32296183]; ZRANB1 (BioGRID) [PMID 35944360].